Gene set: Golgi to plasma membrane transport
Species: Homo sapiens
Database: Harmonizome dataset GO Biological Process Annotations 2023
Description: The directed movement of substances from the Golgi to the plasma membrane in transport vesicles that move from the trans-Golgi network to the plasma membrane, where they fuse and release their contents by exocytosis. (Gene Ontology, GO_0006893)
Link: http://amigo.geneontology.org/amigo/term/GO_0006893
Set type: biological process
Association: gene-biological process associations from curated gene annotations
Measurement: association by literature curation

Genes (48):
- KIF13A (kinesin family member 13A)
- PREPL (prolyl endopeptidase like)
- ABCD1 (ATP binding cassette subfamily D member 1)
- ANK3 (ankyrin 3)
- GGA3 (golgi associated, gamma adaptin ear containing, ARF binding protein 3)
- COMMD1 (copper metabolism domain containing 1)
- GOLGA7 (golgin A7)
- EXOC5 (exocyst complex component 5)
- GCC2 (GRIP and coiled-coil domain containing 2)
- EXOC6B (exocyst complex component 6B)
- VPS35L (VPS35 endosomal protein sorting factor like)
- ARFGEF2 (ARF guanine nucleotide exchange factor 2)
- GOLPH3 (golgi phosphoprotein 3)
- VAMP2 (vesicle associated membrane protein 2)
- GGA1 (golgi associated, gamma adaptin ear containing, ARF binding protein 1)
- STEAP2 (STEAP2 metalloreductase)
- CCDC22 (CCC complex scaffolding subunit CCDC22)
- VAMP5 (vesicle associated membrane protein 5)
- PHAF1 (phagophore assembly factor 1)
- NSF (N-ethylmaleimide sensitive factor, vesicle fusing ATPase)
- EXOC8 (exocyst complex component 8)
- RABEP1 (rabaptin, RAB GTPase binding effector protein 1)
- RAB26 (RAB26, member RAS oncogene family)
- BLZF1 (basic leucine zipper nuclear factor 1)
- EXOC7 (exocyst complex component 7)
- RAB10 (RAB10, member RAS oncogene family)
- MACF1 (microtubule actin crosslinking factor 1)
- LLGL1 (LLGL scribble cell polarity complex component 1)
- OSBPL5 (oxysterol binding protein like 5)
- ARFRP1 (ARF related protein 1)
- GOPC (golgi associated PDZ and coiled-coil motif containing)
- GOLPH3L (golgi phosphoprotein 3 like)
- EXOC2 (exocyst complex component 2)
- BBS2 (Bardet-Biedl syndrome 2)
- SPTBN1 (spectrin beta, non-erythrocytic 1)
- EXOC6 (exocyst complex component 6)
- CCDC93 (CCC complex scaffolding subunit CCDC93)
- GOLGA4 (golgin A4)
- ARL3 (ARF like GTPase 3)
- SYS1 (SYS1 golgi trafficking protein)
- OPTN (optineurin)
- RAB31 (RAB31, member RAS oncogene family)
- RAB34 (RAB34, member RAS oncogene family)
- BBS1 (Bardet-Biedl syndrome 1)
- GGA2 (golgi associated, gamma adaptin ear containing, ARF binding protein 2)
- EXOC4 (exocyst complex component 4)
- SEC16A (SEC16 homolog A, endoplasmic reticulum export factor)
- KRT18 (keratin 18)
